GO0005905 coated pit
Homo sapiens, miEAA, miRWalk GO mature

microRNAs (86):
- hsa-miR-20a-5p
- hsa-miR-106b-3p
- hsa-miR-204-5p
- hsa-miR-545-3p
- hsa-miR-98-5p
- hsa-miR-93-3p
- hsa-miR-296-3p
- hsa-miR-215-5p
- hsa-miR-200a-3p
- hsa-let-7b-5p
- hsa-miR-331-3p
- hsa-miR-30a-5p
- hsa-miR-744-5p
- hsa-miR-19b-3p
- hsa-miR-223-3p
- hsa-miR-130b-3p
- hsa-miR-10b-5p
- hsa-miR-615-3p
- hsa-miR-320a-3p
- hsa-let-7a-5p
- hsa-miR-330-5p
- hsa-miR-92b-3p
- hsa-miR-205-5p
- hsa-miR-125b-5p
- hsa-miR-145-5p
- hsa-miR-155-5p
- hsa-miR-92a-1-5p
- hsa-miR-192-5p
- hsa-miR-93-5p
- hsa-miR-181d-5p
- hsa-miR-25-3p
- hsa-miR-3620-3p
- hsa-miR-130a-3p
- hsa-miR-106b-5p
- hsa-miR-338-5p
- hsa-miR-99a-5p
- hsa-miR-221-3p
- hsa-miR-149-5p
- hsa-miR-1-3p
- hsa-miR-92a-3p
- hsa-miR-214-3p
- hsa-miR-484
- hsa-miR-500a-5p
- hsa-miR-9-5p
- hsa-miR-22-3p
- hsa-miR-423-3p
- hsa-miR-26b-3p
- hsa-miR-15a-5p
- hsa-miR-124-3p
- hsa-miR-106a-5p
- hsa-miR-193b-3p
- hsa-miR-520c-3p
- hsa-miR-34a-5p
- hsa-miR-769-5p
- hsa-miR-1256
- hsa-miR-21-5p
- hsa-miR-760
- hsa-miR-196a-5p
- hsa-miR-125a-5p
- hsa-miR-15b-5p
- hsa-miR-17-3p
- hsa-miR-324-3p
- hsa-miR-143-3p
- hsa-miR-30d-5p
- hsa-miR-26b-5p
- hsa-miR-29b-3p
- hsa-miR-324-5p
- hsa-miR-186-5p
- hsa-miR-7-5p
- hsa-miR-328-3p
- hsa-miR-128-3p
- hsa-miR-10a-5p
- hsa-miR-16-5p
- hsa-miR-197-3p
- hsa-miR-532-3p
- hsa-miR-17-5p
- hsa-miR-1260b
- hsa-miR-423-5p
- hsa-miR-375-3p
- hsa-miR-101-3p
- hsa-miR-877-3p
- hsa-miR-378a-3p
- hsa-miR-335-5p
- hsa-miR-222-3p
- hsa-let-7d-5p
- hsa-miR-31-5p
